Organism: Homo sapiens
Source: Harmonizome dataset GO Molecular Function Annotations 2015
Set type: molecular function

Genes (17):
- JOSD2 (Josephin domain containing 2)
- UCHL5 (ubiquitin C-terminal hydrolase L5)
- USP13 (ubiquitin specific peptidase 13)
- GGT7 (gamma-glutamyltransferase 7)
- USP5 (ubiquitin specific peptidase 5)
- ATXN3 (ataxin 3)
- GGT5 (gamma-glutamyltransferase 5)
- ATXN3L (ataxin 3 like)
- GGT6 (gamma-glutamyltransferase 6)
- GGT1 (gamma-glutamyltransferase 1)
- ASRGL1 (asparaginase and isoaspartyl peptidase 1)
- UCHL1 (ubiquitin C-terminal hydrolase L1)
- BACE1 (beta-secretase 1)
- GGH (gamma-glutamyl hydrolase)
- APEH (acylaminoacyl-peptide hydrolase)
- JOSD1 (Josephin domain containing 1)
- PGPEP1 (pyroglutamyl-peptidase I)

Set: omega peptidase activity
Catalysis of the removal of terminal peptide residues that are substituted, cyclized or linked by isopeptide bonds (peptide linkages other than those of alpha-carboxyl to alpha-amino groups). (Gene Ontology, GO_0008242)
Link: http://amigo.geneontology.org/amigo/term/GO:0008242
